Organism: Danio rerio
Source: Gene Ontology annotations
Aspect: biological process
Evidence codes: IBA biological aspect of ancestor; IMP mutant phenotype; ISS sequence or structural similarity

Genes annotated directly (2):
- tle3a (TLE family member 3, transcriptional corepressor a): involved in, ISS
- tmem18 (transmembrane protein 18): acts upstream of or within, IMP PMID:33086065

Genes annotated directly: involved in, IBA (4):
- tmem120aa (transmembrane protein 120Aa)
- fitm1 (fat storage inducing transmembrane protein 1)
- tmem120b (transmembrane protein 120B)
- fitm1l (fat storage inducing transmembrane protein 1, like)

Further genes annotated to more specific terms (1):
- metrnla

GO term: fat cell differentiation
The process in which a relatively unspecialized cell acquires specialized features of an adipocyte, an animal connective tissue cell specialized for the synthesis and storage of fat.
Identifier: GO:0045444
Synonyms: adipocyte cell differentiation; adipocyte differentiation; adipose cell differentiation
Parent terms: is a cell differentiation
Child terms with annotated genes: white fat cell differentiation (1); brown fat cell differentiation (1)
